Organism: Canis lupus familiaris
Source: Gene Ontology annotations
Aspect: molecular function
Evidence codes: IEA electronic annotation

Genes annotated directly (2):
- CYP2D6: enables, IEA
- CYP4X1 (cytochrome P450 family 4 subfamily X member 1): enables, IEA

GO term: anandamide 14,15 epoxidase activity
Catalysis of the reaction: N-(5Z,8Z,11Z,14Z-eicosatetraenoyl)-ethanolamine + O2 + reduced [NADPH--hemoprotein reductase] = H+ + H2O + N-(14,15-epoxy-5Z,8Z,11Z-eicosatrienoyl)-ethanolamine + oxidized [NADPH--hemoprotein reductase].
Identifier: GO:0062189
Parent terms: is a anandamide epoxidase activity
